Organism: Xenopus tropicalis
Source: Alliance of Genome Resources disease annotations
Evidence codes: IEA electronic annotation

Associated genes (1):
- cln5 (CLN5, intracellular trafficking protein): implicated via orthology, IEA based on CLN5 (Hsa), Cln5 (Mmu)

Disease: neuronal ceroid lipofuscinosis 5
A neuronal ceroid lipofuscinosis that is characterized by lipopigment patterns with mixed combinations of 'granular,' 'curvilinear,' and 'fingerprint' profiles, progressive dementia, seizures, and progressive visual failure and has material basis in homozygous or compound heterozygous mutation in the CLN5 gene on chromosome 13q22.
Identifier: DOID:0110728
Synonyms: CLN5; CLN5-RELATED DISORDER; neuronal ceroid lipofuscinosis 5, variable age at onset; neuronal ceroid lipofuscinosis 5 variable age of onset
Parent terms: is a autosomal recessive disease; is a neuronal ceroid lipofuscinosis
